ACVR1C
Homo sapiens, miEAA, miRTarBase mature

microRNAs (17):
hsa-miR-4698 hsa-miR-6794-3p hsa-miR-122-5p hsa-miR-8063 hsa-miR-4639-3p hsa-miR-147a hsa-miR-22-3p hsa-miR-4699-3p hsa-miR-412-3p hsa-miR-676-5p hsa-miR-376b-3p hsa-miR-376a-5p hsa-miR-6837-3p hsa-miR-323a-3p hsa-miR-376c-3p hsa-miR-376a-3p hsa-miR-3682-5p
